Gene list: PC(20:5(5Z,8Z,11Z,14Z,17Z)/20:3(5Z,8Z,11Z))
Species: Homo sapiens
Database: Harmonizome dataset HMDB Metabolites of Enzymes
Link: http://www.hmdb.ca/metabolites/HMDB08507
Set type: metabolite
Association: protein-metabolite associations by manual literature curation
Measurement: association by literature curation

Genes (77):
PITPNM1, PLA2G12B, ABCB4, PLSCR3, LYPLA2, SGMS2, PEBP1, ATP8A1, PLA2G12A, MOGAT2, PLD2, CEPT1, PLA2G2C, LPCAT1, ATP11A, PLSCR4, PITPNM2, PLSCR2, PCYT1A, ATP8B3, PITPNM3, PITPNB, PLA2G5, APOA5, LYPLA1,
PTDSS1, PLCD3, ARFGAP1, PLA2G4C, PLA2G10, PLA2G4E, ATP10A, ATP8B4, PLD6, ATP11B, PLA2G2D, PLA2G2E, ATP8B2, PLD1, PCYT1B, LPCAT2, BDH1, PLA2G4F, ATP11C, PCTP, PLD4, LRAT, PLD3, CHPT1, PLA2G2F,
PEBP4, SGMS1, ATP9A, ATP10D, PLA2G4D, PLSCR1, CHKA, PNPLA6, PLA2G3, PLA2G1B, PITPNA, ATP8A2, PEMT, PLTP, PLSCR5, LPCAT3, CLC, ATP10B, PLA2G6, ATP8B1, LCAT, PLA2G4B, PLA2G4A, PLB1, PLA2G2A,
PLA2G15, SCGB1A1
